Organism: Mus musculus
Source: Gene Ontology annotations
Aspect: biological process
Evidence codes: IBA biological aspect of ancestor; IDA direct assay; IEP expression pattern; IMP mutant phenotype

Genes annotated directly (2):
- Ap3d1 (adaptor-related protein complex 3, delta 1 subunit): involved in, IDA (occurs in glutamatergic synapse; occurs in hippocampal formation) PMID:24217640; IEP (occurs in glutamatergic synapse; occurs in hippocampal formation) PMID:24217640; IMP (occurs in glutamatergic synapse; occurs in hippocampal formation) PMID:24217640; IBA
- Rab7 (RAB7, member RAS oncogene family): involved in, IDA (occurs in glutamatergic synapse; occurs in hippocampal formation) PMID:24217640; IMP (occurs in glutamatergic synapse; occurs in hippocampal formation) PMID:24217640

GO term: neurotransmitter receptor transport, postsynaptic endosome to lysosome
The directed movement of neurotransmitter receptor from the postsynaptic endosome in tranpsort vesicles to the lysosome for degradation.
Identifier: GO:0098943
Parent terms: is a intracellular protein transport; is a endosome to lysosome transport; is a protein localization to lysosome; is a establishment of protein localization to vacuole; is a neurotransmitter receptor transport
